Organism: Schizosaccharomyces pombe
Source: Gene Ontology annotations
Aspect: molecular function
Evidence codes: IEA electronic annotation; ISO sequence orthology

Genes annotated directly (2):
- pex5: enables, ISO
- pex7 (peroxin-7): enables, IEA; ISO

GO term: peroxisome signal sequence receptor activity
Binding to a peroxisomal targeting sequence, a short stretch of amino acids found in a protein that acts as a signal to localize the protein to the peroxisome.
Identifier: GO:0000268
Synonyms: PTS receptor
Parent terms: is a signal sequence receptor activity
